Organism: Homo sapiens
Source: miEAA, NPInter mature

microRNAs (29):
- hsa-miR-506-3p
- hsa-miR-519d-3p
- hsa-miR-5590-3p
- hsa-miR-1298-5p
- hsa-miR-195-3p
- hsa-miR-526b-3p
- hsa-miR-493-5p
- hsa-miR-135b-5p
- hsa-miR-106a-3p
- hsa-miR-497-3p
- hsa-miR-100-5p
- hsa-miR-503-3p
- hsa-miR-433-3p
- hsa-miR-16-1-3p
- hsa-miR-142-3p
- hsa-miR-199a-5p
- hsa-miR-27b-3p
- hsa-miR-15b-5p
- hsa-miR-670-5p
- hsa-miR-424-5p
- hsa-miR-133b
- hsa-miR-1180-3p
- hsa-miR-20b-3p
- hsa-miR-23b-3p
- hsa-miR-93-3p
- hsa-miR-212-5p
- hsa-miR-106b-3p
- hsa-miR-379-3p
- hsa-miR-877-3p

microRNA set: RPL19
